Organism: Nakaseomyces glabratus CBS 138
Source: Gene Ontology annotations
Aspect: biological process
Evidence codes: IEA electronic annotation

Genes annotated directly (1):
- CAGL0I07095g: acts upstream of or within, IEA

Further genes annotated to more specific terms (3):
CAGL0C02453g, CAGL0E02607g, VPS1

GO term: vacuole fusion
Merging of two or more vacuoles, or of vacuoles and vesicles within a cell to form a single larger vacuole.
Identifier: GO:0097576
Parent terms: is a vacuole organization; is a organelle fusion
Child terms with annotated genes: vacuole fusion, non-autophagic (3)
